# regulation of gene expression

Organism: Danio rerio
Source: Gene Ontology annotations
Aspect: biological process
Further genes annotated only to more specific terms: 1942
Evidence codes: IBA biological aspect of ancestor; IDA direct assay; IEA electronic annotation; IGI genetic interaction; IMP mutant phenotype; ISS sequence or structural similarity

Any process that modulates the frequency, rate or extent of gene expression. Gene expression is the process in which a gene's coding sequence is converted into a mature gene product (protein or RNA).

Genes annotated directly (24):
- atraid (all-trans retinoic acid induced differentiation factor): involved in, ISS
- bmal1b (basic helix-loop-helix ARNT like 1b): acts upstream of or within, IGI with cry1b, clocka PMID:27171500
- cdx4 (caudal type homeobox 4): acts upstream of or within, IMP PMID:26335559
- clocka (clock circadian regulator a): acts upstream of or within, IGI with cry1b, bmal1b PMID:27171500 | involved in, IEA
- cry1b (cryptochrome circadian regulator 1b): acts upstream of or within, IGI with bmal1b, clocka PMID:27171500
- ctcf (CCCTC-binding factor (zinc finger protein)): acts upstream of or within, IDA PMID:24321385; IMP PMID:34518536
- foxh1 (forkhead box H1): acts upstream of or within, IMP PMID:10996071
- fubp1 (far upstream element binding protein 1): acts upstream of or within, IGI with ZFIN:ZDB-MRPHLNO-060630-4, ZFIN:ZDB-MRPHLNO-161205-2 PMID:26839368
- lbhl (LBH regulator of WNT signaling pathway, like): acts upstream of or within, IMP PMID:25999792
- lhx1a (LIM homeobox 1a): involved in, ISS
- lhx2b (LIM homeobox 2b): acts upstream of or within, IMP PMID:12538521
- magoh (mago homolog, exon junction complex subunit): acts upstream of or within, IMP PMID:32502192
- nr1d1 (nuclear receptor subfamily 1, group d, member 1): acts upstream of or within, IGI with roraa PMID:27171500 | involved in, IEA
- pax6b (paired box 6b): acts upstream of or within, IGI with ZFIN:ZDB-MRPHLNO-041116-1, ZFIN:ZDB-MRPHLNO-041116-2 PMID:24528677
- pou5f3 (POU domain, class 5, transcription factor 3): acts upstream of or within, IMP PMID:24643012
- rbm8a (RNA binding motif protein 8A): acts upstream of or within, IMP PMID:32502192
- roraa (RAR-related orphan receptor A, paralog a): acts upstream of or within, IGI with nr1d1 PMID:27171500 | involved in, IEA
- shha (sonic hedgehog signaling molecule a): acts upstream of or within, IDA PMID:10021344 | involved in, IBA
- tcf19l (transcription factor 19 (SC1), like): involved in, IEA; IBA
- tet2 (tet methylcytosine dioxygenase 2): involved in, IGI with tet3 (has input nppa) PMID:28926578; IMP (has input nppa) PMID:28926578; IEA
- tet3 (tet methylcytosine dioxygenase 3): involved in, IGI with tet2 (has input nppa) PMID:28926578; IMP (has input nppa) PMID:28926578; IEA
- upf1 (UPF1 RNA helicase and ATPase): acts upstream of or within, IMP PMID:32502192 | involved in, IEA
- yap1 (Yes1 associated transcriptional regulator): involved in, IGI with wwtr1 PMID:29283341; IMP PMID:29283341
- zbtb4 (zinc finger and BTB domain containing 4): acts upstream of or within, IDA PMID:20978132; IMP PMID:20978132; IMP PMID:23021546

Genes annotated directly: involved in, IBA (29):
si:ch211-161m3.2, ankra2, si:dkey-1b17.9, chd7, shhb, cavin4a, chd6, kdm6ba, ihhb, ybx1, nfkbiz, adnp2a, adnpa, kdm6al, zgc:158517, chd9, jarid2a, c1d, kdm6bb, prdm13, tob2, kdm4ab, adnpb, prdm9, kdm6a,
prdm4, jarid2b, kdm4aa, uncx4.1

Genes annotated directly: involved in, IEA (71):
abl1, aff1, aff2, aff3, aff4, ash2l, atm, atrxl, cbx1a, cbx3a, cbx3b, cbx5, clockb, cul3a, dnmt3aa, dnmt3ab, dot1l, ern1, exosc10, gli1, hnrnpub, jmjd4, kdm8, klf10, kmt2e,
kmt5aa, mc2r, mdfi, mdfic, mdfic2, myb, mybl1, nfe2, nfe2l1b, nfe2l3, nfkbil1, nipbla, nipblb, npas2, nr1d2a, nr1d4a, pias4a, prdm1b, prmt6, rorab, rorc, rorcb, setd2, si:ch211-161c3.6, si:ch211-194k22.8,
si:ch211-255f4.3, si:dkey-14k9.3, si:dkey-245f22.3, srcap, tent2, tet1, tfdp1b, tnrc6c1, tnrc6c2, tshz1, tshz2, tshz3a, usp16, zbtb16a, zbtb16b, zgc:113030, zgc:113363, zgc:162972, znf142, znf512b, znf513a

Identifier: GO:0010468
Parent terms: is a regulation of macromolecule biosynthetic process
Regulates: regulates gene expression
Child terms with annotated genes: regulation of cytokine production (65); regulation of production of molecular mediator of immune response (8); regulation of DNA-templated transcription (1623); post-transcriptional regulation of gene expression (186); positive regulation of gene expression (127); negative regulation of gene expression (251); regulation of heterochromatin formation (3); circadian regulation of gene expression (23); epigenetic regulation of gene expression (89); regulation of RNA splicing (78); regulation of post-transcriptional gene silencing (4); regulation of gene silencing by regulatory ncRNA (5); regulation of mRNA catabolic process (83); regulation of mitochondrial gene expression (10); maternal-to-zygotic transition of gene expression (3); regulation of protein maturation (2); regulation of rRNA processing (3)
